# receptor recycling

Organism: Xenopus tropicalis
Source: Gene Ontology annotations
Aspect: biological process
Evidence codes: IBA biological aspect of ancestor; IEA electronic annotation

The process that results in the return of receptor molecules to an active state and an active cellular location after they have been stimulated by a ligand. An active state is when the receptor is ready to receive a signal.

Genes annotated directly (3):
- rep15 (RAB15 effector protein): acts upstream of or within, IEA | involved in, IBA
- pheta1 (PH domain containing endocytic trafficking adaptor 1): acts upstream of or within, IEA | involved in, IBA
- pheta2 (PH domain containing endocytic trafficking adaptor 2): acts upstream of or within, IEA | involved in, IBA

Genes annotated directly: involved in, IBA (4):
LOC101732662, plekhj1, plekha3, snx16

Identifier: GO:0001881
Parent terms: is a receptor metabolic process
